Gene set: primary alcohol catabolic process
Species: Homo sapiens
Database: Harmonizome dataset GO Biological Process Annotations 2025
Description: The chemical reactions and pathways resulting in the breakdown of primary alcohols. A primary alcohol is any alcohol in which a hydroxy group, -OH, is attached to a saturated carbon atom which has either three hydrogen atoms attached to it or only one other carbon atom and two hydrogen atoms attached to it. (Gene Ontology, GO_0034310)
Link: http://amigo.geneontology.org/amigo/term/GO:0034310
Set type: biological process
Association: gene-biological process associations from curated gene annotations
Measurement: association by literature curation

Genes (12):
SULT1E1, SULT1A3, AKR1B10, HAO1, SULT2A1, ACSS2, ACSS1, SULT1C4, SULT1A1, SULT1B1, AKR1C3, SULT1A2
